Organism: Homo sapiens
Source: ChEA3 tissue library, pancreas
Content: genes co-expressed with the factor in samples of this tissue

Co-expressed genes (300):
WNT4, OLFM1, NKX6-1, FAM222A, INS-IGF2, PTPRN, MAN1C1, UBE2QL1, NKX2-2, CDH22, INSM1, TOLLIP, INS, RASD1, KCNH2, MAPRE3, SYT7, CNP, STBD1, MRGPRE, PGRMC2, ADCYAP1, TERF2IP, CERK, C2CD4A,
VOPP1, MAP6, CRMP1, KCNK3, SMPD1, DIP2C, PAPSS2, BMP5, MRFAP1, RUNDC3A, MAFA, MXRA7, SNCB, SEC11C, RNF130, CDK5R2, NUDT9, MYO1D, NEURL1, GNAS, SST, NR0B1, CD99, SYN1, MAFB,
SHISA6, KCNJ11, EPAS1, INA, TMEM179, IER3, LDLRAP1, PPP1R1A, APLP1, CABP7, SCG3, RRAGA, KIAA0408, TPRG1L, GPR27, FAM174B, BMI1, SH3GL2, EEIG1, CYP2U1, VPS37A, SCGN, UCHL1, INSYN1, GAD2,
CAMK2B, ADGRG1, ARHGAP44, SLC6A17, HABP4, ATP2A3, GNG4, C14orf132, ID4, YWHAH, SNAP91, DEPP1, OLIG1, TSHZ1, PRRT3, PELI3, TUNAR, SLC8A2, CNRIP1, APOBEC2, PPP2CB, NPTX2, TIMP1, PCSK1N, KLHDC8A,
SPRYD3, PDX1, NAPA, SYBU, SCN1B, TMEM59, STX1A, BSPRY, HADH, PGBD5, KCNK16, DUSP26, BAIAP3, SAMD11, EIF1, ATP6V1B2, BTG3, PITPNC1, NRSN2, CPLX2, WFS1, MAPK8IP1, CNIH2, MAPK8IP2, ABCC8,
ALG2, OLIG3, DNAJA4, CREBL2, VGF, RPS28P7, NDFIP1, GPX3, CAPN13, PABIR1, GCK, FMN2, PTPRN2, MNX1, RXFP3, SUSD6, PAX6, WI2-1896O14.1, PLPPR2, RTN1, SLC22A17, CLU, PRR18, PDXP, CFC1,
XBP1, CDKN1A, LRFN2, CD63, ATP6V0E2, TMEM63C, RP11-529A4.12, SHISAL1, KNDC1, OCIAD1, EDARADD, SCRT1, CPO, PSD, C2CD4B, JAZF1, CD200, GALNT8, KIRREL3, TPD52, SLC17A6, ITM2B, RGS9, KCNK9, LRRC24,
TUSC1, GNAO1, OLFM2, ACTL6B, TGFBR3, PNMA1, SLC29A4, CHST8, AMIGO1, TCEAL3, PRUNE2, TXNDC11, AC007326.9, REEP5, SPTBN4, SCAMP2, PPP3CB, SCAMP5, ESM1, UNC13A, ANKH, SIL1, ATP6AP1, SYT5, LTAP1,
SGCB, CYYR1, TSC22D1, CD81, CDIP1, TSPAN7, NLRP1, ALKBH5, ZCCHC18, SEZ6L2, CDK5R1, TSHZ3, RAB14, SYT13, APH1B, DACH2, ANKRD65, RNF19B, RIN2, PTP4A3, BEX1, BCL7B, MEIS2, MTCL3, PCSK2,
RAB15, FLOT1, PDZRN3, RP11-459D20.1, DNAJB2, GRM4, IDS, MAGEL2, GEM, SSR4, HDAC5, KIF5C, GPRIN1, LMBRD1, DNAJC12, C1QL1, LGI3, MEGF9, CTD-3162L10.5, FOXO1, CAMKK1, TSPYL4, RSAD1, RP11-738O11.13, TUSC3,
TCERG1L, SARAF, LRRTM3, QPCT, SCARB2, UCN3, RP11-554D14.2, GPR6, NPTN, MGAT4A, EMC10, CR392000.1, RP11-61L23.2, UBXN4, CELF3, FBXL16, NAP1L5, RP11-476I15.6, RP11-753E22.2, CCDC47, SMAD7, MTUS2, IGF1R, PPP1R3F, VAT1L,
CNGA3, ZMIZ1, PHF2, RP11-54C4.2, THBD, ZFAND5, QDPR, HOOK1, ITFG1, CALM1, ARL8B, LAMC3, MORF4L1, ELAVL4, LRRC10B, CIROZ, KCNMA1, SLC2A13, RP11-848P1.7, HMGCLL1, GLP1R, KCNK12, TRIM9, RASGRF1, NDUFA5P8

Transcription factor: SIX2 (SIX homeobox 2)
